# blood coagulation

Organism: Bos taurus
Source: Gene Ontology annotations
Aspect: biological process
Evidence codes: IBA biological aspect of ancestor; IEA electronic annotation; ISS sequence or structural similarity

The sequential process in which the multiple coagulation factors of the blood interact, ultimately resulting in the formation of an insoluble fibrin clot; it may be divided into three stages: stage 1, the formation of intrinsic and extrinsic prothrombin converting principle; stage 2, the formation of thrombin; stage 3, the formation of stable fibrin polymers.

Genes annotated directly (8):
- F12 (coagulation factor XII): involved in, IBA
- F5 (coagulation factor V): involved in, IBA; IEA
- F7 (coagulation factor VII): involved in, IEA; IBA
- F9 (coagulation factor IX): involved in, IEA; ISS; IBA
- HGFAC (HGF activator): involved in, IBA
- PROZ (protein Z, vitamin K dependent plasma glycoprotein): involved in, IEA; IBA
- VKORC1 (vitamin K epoxide reductase complex subunit 1): involved in, IEA; ISS; IBA
- VWF (von Willebrand factor): involved in, IEA; ISS; IBA

Genes annotated directly: involved in, IEA (27):
F3, FGG, ANGPT4, ANGPTL4, PROC, ANGPTL3, E1B863, FGA, ANGPTL6, F2RL1, FGB, F10, F2RL2, ANGPT2, ANGPTL7, ANGPT1, F2RL3, P2RY12, F2R, SERPINA10, F11, TFPI2, SERPIND1, FGL1, ANGPTL2,
ANGPTL1, F2

Further genes annotated to more specific terms (30):
- THBS1 (thrombospondin 1)
- F13A1 (coagulation factor XIII A chain)
- GATA1 (GATA binding protein 1)
- ITPR3 (inositol 1,4,5-trisphosphate receptor type 3)
- STXBP3 (syntaxin binding protein 3)
- ADRA2B (adrenoceptor alpha 2B)
- TUBB1 (tubulin beta 1 class VI)
- F8 (coagulation factor VIII)
- APOH (apolipoprotein H)
- UBASH3B (ubiquitin associated and SH3 domain containing B)
- GP5 (glycoprotein V platelet)
- PF4 (platelet factor 4)
- SLC6A4 (solute carrier family 6 member 4)
- PPIA (peptidylprolyl isomerase A)
- GP9 (glycoprotein IX platelet)
- PLEK (pleckstrin)
- ADRA2A (adrenoceptor alpha 2A)
- BLOC1S3 (biogenesis of lysosomal organelles complex 1 subunit 3)
- HRG (histidine rich glycoprotein)
- ITGB3 (integrin subunit beta 3)
- FN1 (fibronectin 1)
- ADRA2C (adrenoceptor alpha 2C)
- FBLN1 (fibulin 1)
- GP1BA (glycoprotein Ib platelet subunit alpha)
- ENTPD1 (ectonucleoside triphosphate diphosphohydrolase 1)
- FERMT3 (FERM domain containing kindlin 3)
- P2RY1 (purinergic receptor P2Y1)
- TREML1 (triggering receptor expressed on myeloid cells like 1)
- TYRO3 (TYRO3 protein tyrosine kinase)
- CD40LG (CD40 ligand)

Identifier: GO:0007596
Synonyms: blood clotting
Parent terms: is a hemostasis; is a coagulation; part of wound healing
Child terms with annotated genes: platelet activation (28); blood coagulation, fibrin clot formation (13)
